Compounds and their targets, Probes & Drugs
Organism: Homo sapiens
Each line gives the genes, then the name.

NS5B (biochemical pActivity 6.22; cellular pActivity 6.48) -> GS-461203
NS5B (biochemical pActivity 6.38) -> INX-09114
NS5B (biochemical pActivity 6.43) -> GS-6620 PM
NS5B (biochemical pActivity 6.51) -> PSI-6130-TP
NS5B (biochemical pActivity 6.62) -> PD005465
NS5B (biochemical pActivity 6.7) -> PD140242
NS5B (biochemical pActivity 6.7) -> PD140252
NS5B (biochemical pActivity 6.7) -> PD140253
NS5B (biochemical pActivity 6.7) -> PD140257
NS5B (biochemical pActivity 6.77) -> JTK-109
NS5B (biochemical pActivity 6.85) -> VCH-759 FREE ACID
NS5B (biochemical pActivity 6.85) -> ADAFOSBUVIR 5'-TRIPHOSPHATE
NS5B (biochemical pActivity 6.89) -> PD063446
NS5B (biochemical pActivity 6.97); HSD17B10 (biochemical pActivity 4.4); MAPK1 (biochemical pActivity 4.7) -> WAY-300540
NS5B (biochemical pActivity 7.0) -> PD008474
NS5B (biochemical pActivity 7.1; cellular pActivity 6.38) -> WAY-336875
NS5B (biochemical pActivity 7.34) -> PD005235
NS5B (biochemical pActivity 7.4) -> PD004200
NS5B (biochemical pActivity 7.4) -> PD059080
NS5B (biochemical pActivity 7.58) -> PD005064
NS5B (biochemical pActivity 7.77) -> JTK-652
NS5B (biochemical pActivity 7.85) -> AG-021541
NS5B (biochemical pActivity 8.6); KCNH2 (biochemical pActivity 4.8); CYP2C9 (biochemical pActivity 4.66) -> GSK-2878175
NS5B (biochemical pActivity 8.7; cellular pActivity 8.64) -> MK-8876
NS5B (cellular pActivity 6.07) -> PD100467
NS5B (cellular pActivity 8.51) -> PD191623
NS5B (inhibitor; biochemical pActivity 7.43; cellular pActivity 7.7; drug target) -> NESBUVIR
NS5B (inhibitor; biochemical pActivity 7.72; cellular pActivity 7.8; drug target) -> DELEOBUVIR
NS5B (inhibitor; biochemical pActivity 7.81; drug target) -> TMC-647055
NS5B (inhibitor; biochemical pActivity 8.74; drug target); CRBN (biochemical pActivity 5.07) -> DASABUVIR
NS5B (inhibitor; drug target) -> BALAPIRAVIR
NS5B (inhibitor; drug target) -> MERICITABINE
NS5B (inhibitor; drug target) -> Radalbuvir
NS5B (inhibitor; drug target) -> SETROBUVIR
NS5B (inhibitor; drug target) -> BMS-986094
NS5B (inhibitor; drug target) -> FILIBUVIR
NS5B (inhibitor; drug target) -> VALOPICITABINE
NS5B (inhibitor; drug target) -> PSI-938
NS5B (inhibitor; drug target) -> ABT-072
NS5B (inhibitor; drug target) -> UPRIFOSBUVIR
